Codeine Action Pathway
Homo sapiens, PathWhiz, Enrichment Map gene sets

Identifier: PW000411

Genes (33):
- ADRA1A (adrenoceptor alpha 1A)
- ATP1A1 (ATPase Na+/K+ transporting subunit alpha 1)
- ATP1A2 (ATPase Na+/K+ transporting subunit alpha 2)
- ATP1A3 (ATPase Na+/K+ transporting subunit alpha 3)
- ATP1A4 (ATPase Na+/K+ transporting subunit alpha 4)
- ATP1B1 (ATPase Na+/K+ transporting subunit beta 1)
- ATP1B2 (ATPase Na+/K+ transporting subunit beta 2)
- ATP1B3 (ATPase Na+/K+ transporting subunit beta 3)
- ATP1B4 (ATPase Na+/K+ transporting family member beta 4)
- CACNA1A (calcium voltage-gated channel subunit alpha1 A)
- CACNA2D2 (calcium voltage-gated channel auxiliary subunit alpha2delta 2)
- CACNB1 (calcium voltage-gated channel auxiliary subunit beta 1)
- CHRNA4 (cholinergic receptor nicotinic alpha 4 subunit)
- CHRNB2 (cholinergic receptor nicotinic beta 2 subunit)
- CYP2D6 (cytochrome P450 family 2 subfamily D member 6 (gene/pseudogene))
- CYP3A4 (cytochrome P450 family 3 subfamily A member 4)
- DRD1 (dopamine receptor D1)
- FXYD2 (FXYD domain containing ion transport regulator 2)
- GRIN1 (glutamate ionotropic receptor NMDA type subunit 1)
- GRIN2A (glutamate ionotropic receptor NMDA type subunit 2A)
- GRIN3A (glutamate ionotropic receptor NMDA type subunit 3A)
- HTR1A (5-hydroxytryptamine receptor 1A)
- KCND2 (potassium voltage-gated channel subfamily D member 2)
- KCNIP2 (potassium voltage-gated channel interacting protein 2)
- OPRM1 (opioid receptor mu 1)
- PCSK2 (proprotein convertase subtilisin/kexin type 2)
- POMC (proopiomelanocortin)
- SCN10A (sodium voltage-gated channel alpha subunit 10)
- SCN1B (sodium voltage-gated channel beta subunit 1)
- SLC6A2 (solute carrier family 6 member 2)
- SLC6A3 (solute carrier family 6 member 3)
- SLC6A4 (solute carrier family 6 member 4)
- UGT2B7 (UDP glucuronosyltransferase family 2 member B7)
